# ZHX3 (zinc fingers and homeoboxes 3)

Organism: Homo sapiens
Source: ChEA3 tissue library, retina
Content: genes co-expressed with the factor in samples of this tissue

Co-expressed genes (300):
CBX6, STAT3, NOTCH2, IL13RA1, CHP1, FAM3C2P, RRBP1, TGOLN2, HLCS, IFIH1, OPTN, SLC26A2, PCYT1A, CTSB, TK2, GUCD1, IFNAR1, NACC2, MAP3K6, DIAPH2, ZNFX1, KDSR, RSU1, SDC4, DCAF6,
SLC9A7, ZC3H7B, MYO18A, KIAA1671, AC013461.1, GLG1, DSTN, MET, CD82, DSG2, CSRP1, MSRB3, CAVIN1, C6orf89, AHR, MYH9, MYL9, RIPK1, BCL3, AC090094.1, ACTN1, CH17-296N19.1, FNDC3B, CAV2, LAMC1,
IL17RA, ZDHHC7, PARN, MAN2B2, SVIL, KLHL36, NFE2L2, WDR1, SHFL, CYBRD1, SH3BP1, NF2, STX11, SETD7, NR3C1, TLN1, POLR3H, OGFOD3, LAMP2, CREB3L2, IRF2BPL, VDR, GLTP, CMTM4, VCL,
ITGA3, ASAP1, TFE3, RRAS, CRK, CELSR1, PTPN14, ALDH3A2, S100A11, MT2A, ACO1, SUN2, TPM1, SH2D4A, CAPNS1, DDR2, SQOR, FLNA, CNN2, CYLD, TPCN1, MBD2, KIF1C, AHNAK, ENDOD1,
EFEMP1, XYLT2, NFIC, ISY1-RAB43, TAPBP, SCPEP1, TFPI2, ATP1A1, MYOF, MAPK1, MRC2, ADORA1, ITGB5, CCDC9B, FAM120A, LOXL2, FAM114A1, NCEH1, CYP2F2P, AHNAK2, SYNJ2, SMG6, B4GALT1, SSPN, ACTN4,
POFUT2, GAS6, SH3KBP1, SMTN, EHD2, CLTCL1, S100A10, STEAP3, AC145212.2, TBC1D2, SSH1, G6PD, NBEAL1, SLC12A4, F3, MYLK, HEXIM1, USP9X, CBR1, PKDREJ, CIB1, CNP, NHSL3, PEDS1-UBE2V1, ARHGAP35,
TPM2, GAS2L1, HMGN1P3, PGM1, TRIP10, GBP1, AP3D1, B4GALT5, GPR39, B3GNT9, JSRP1, ATP6AP2, SMAD3, ANKRD27, ZCCHC24, TRIOBP, CD44, GOLM2, ELL, CAV1, TNS3, PHACTR2, APOBEC3F, LRP10, ABHD2,
NFKB1, NBPF14, ACTB, SERINC3, ZNF575, CHST3, ARF3, ZBED2, SYNC, HYCC1, JAK1, BECN1, GALNT2, ZMAT3, ELF1, DYSF, CAP1, PPP1R9B, PRPS1, YTHDF1, TAX1BP3, ME1, SLC16A13, CRIM1, NDST1,
TRAPPC10, KLHL5, FECH, KIF3B, CDKN1A, ITGB1, SNAI3, PAF1, SLC4A11, CAPZB, LIMA1, ST6GALNAC6, MAP7D1, CAPN2, FBXO32, SEPTIN10, BICC1, MICALL2, PACSIN2, KANK2, RIN2, GP1BA, MED15, RNF215, RP13-128O4.3,
VANGL1, TRAM2, ARFGEF2, ZBTB38, KPNA6, STK11, ATP10D, DLG1, HSD17B1P1, UBE2Z, NQO1, UACA, LAMP1, AC108463.2, CPT1A, TTC7A, MRTFA, MAVS, ANXA7, CH507-42P11.8, CCN1, FTH1, PADI3, TAGLN, FBN1,
FBXW4P1, ECE1, WASF2, FKBP9, BAX, S100A6, RASD2, IL23A, ITGAV, COTL1, AIFM2, PFN1, STAT1, RP11-641D5.1, THSD4, SUPT5H, ANG, RHOC, BAG3, PKP2, HEG1, PRRG1, HPCAL1, AC003006.7, PPP1R13L,
ASB16, CAST, IFNGR2, RANGAP1, RP11-686D22.7, IKBKG, SEMA3C, SOD3, PDLIM5, TNS1, HNRNPUL2-BSCL2, ITPR1, ANO6, PLIN3, AXL, CNDP2, SRPX, MICAL2, NFKB2, RAB29, REEP3, MYO1C, RAB11FIP5, CD59, MTMR1
